Kinase: NEK2 (NIMA related kinase 2)
Organism: Homo sapiens
Source: KEA3, mentha library
Content: binding partners from mentha

Interacting proteins (49):
- ANAPC1 (anaphase promoting complex subunit 1)
- ANAPC15 (anaphase promoting complex subunit 15)
- ANAPC4 (anaphase promoting complex subunit 4)
- ANAPC7 (anaphase promoting complex subunit 7)
- BFSP2 (beaded filament structural protein 2)
- BUB1B (BUB1 mitotic checkpoint serine/threonine kinase B)
- CCDC85A (coiled-coil domain containing 85A)
- CDC16 (cell division cycle 16)
- CDC20 (cell division cycle 20)
- CDC23 (cell division cycle 23)
- CDC26 (cell division cycle 26)
- CDC27 (cell division cycle 27)
- CEP250 (centrosomal protein 250)
- CFAP97 (cilia and flagella associated protein 97)
- CHEK1 (checkpoint kinase 1)
- CHGA (chromogranin A)
- CLEC4C (C-type lectin domain family 4 member C)
- CSN2 (casein beta)
- CTNNB1 (catenin beta 1)
- DCTN1 (dynactin subunit 1)
- DPP9 (dipeptidyl peptidase 9)
- DTD1 (D-aminoacyl-tRNA deacylase 1)
- EDRF1 (erythroid differentiation regulatory factor 1)
- EIF4A2 (eukaryotic translation initiation factor 4A2)
- FANCA (FA complementation group A)
- FZR1 (fizzy and cell division cycle 20 related 1)
- GIT1 (GIT ArfGAP 1)
- IFT140 (intraflagellar transport 140)
- IMMT (inner membrane mitochondrial protein)
- MAD2L1 (mitotic arrest deficient 2 like 1)
- MAPK1 (mitogen-activated protein kinase 1)
- MCC (MCC regulator of Wnt signaling pathway)
- NDC80 (NDC80 kinetochore complex component)
- NEK11 (NIMA related kinase 11)
- NEK2 (NIMA related kinase 2)
- ODF2 (outer dense fiber of sperm tails 2)
- PDE4DIP (phosphodiesterase 4D interacting protein)
- PPP1CA (protein phosphatase 1 catalytic subunit alpha)
- PPP1CC (protein phosphatase 1 catalytic subunit gamma)
- PPP1R2 (protein phosphatase 1 regulatory inhibitor subunit 2)
- PRKN (parkin RBR E3 ubiquitin protein ligase)
- PTPRD (protein tyrosine phosphatase receptor type D)
- RHOB (ras homolog family member B)
- RITA1 (RBPJ interacting and tubulin associated 1)
- SMURF1 (SMAD specific E3 ubiquitin protein ligase 1)
- SPTBN4 (spectrin beta, non-erythrocytic 4)
- TCF25 (TCF25 ribosome quality control complex subunit)
- TPM3 (tropomyosin 3)
- VCP (valosin containing protein)
